Organism: Homo sapiens
Source: DSigDB
Evidence: approved drug, PubChem bioassay activity

Targets (16):
- POLI (DNA polymerase iota): Potency 11.2202 uM; Potency 17.7828 uM; Potency 18.8876 uM; Potency 19.9526 uM
- SIRT5 (sirtuin 5)
- CASP6 (caspase 6)
- MPHOSPH8 (M-phase phosphoprotein 8): Potency 56.2341 uM
- DNMT1 (DNA methyltransferase 1)
- POLH (DNA polymerase eta): Potency 8.4921 uM; Potency 15.1014 uM; Potency 19.0115 uM; Potency 19.9526 uM
- POLK (DNA polymerase kappa): Potency 8.4368 uM; Potency 9.4662 uM; Potency 35.4813 uM; Potency 39.8107 uM
- CHRM1 (cholinergic receptor muscarinic 1)
- ABCB1 (ATP binding cassette subfamily B member 1)
- UHRF1 (ubiquitin like with PHD and ring finger domains 1)
- POLB (DNA polymerase beta): Potency 25.1189 uM
- PRMT1 (protein arginine methyltransferase 1)
- PSIP1 (PC4 and SRSF1 interacting protein 1)
- CTDSP1 (CTD small phosphatase 1)
- CHRM5 (cholinergic receptor muscarinic 5)
- CHRM4 (cholinergic receptor muscarinic 4)

Compound: CEFOTAXIME SODIUM SALT
